# negative regulation of type I interferon production

Organism: Bos taurus
Source: Gene Ontology annotations
Aspect: biological process
Evidence codes: IBA biological aspect of ancestor; IEA electronic annotation; ISS sequence or structural similarity

Any process that stops, prevents, or reduces the frequency, rate, or extent of type I interferon production. Type I interferons include the interferon-alpha, beta, delta, episilon, zeta, kappa, tau, and omega gene families.

Genes annotated directly (3):
- BANF1 (barrier to autointegration nuclear assembly factor 1): involved in, ISS
- GPATCH3 (G-patch domain containing 3): involved in, IEA; IBA
- ILRUN (inflammation and lipid regulator with UBA-like and NBR1-like domains): involved in, IBA

Genes annotated directly: involved in, IEA (12):
UFD1, XAF1, KAT8, CTPS1, IFT54, RNF125, DHX58, CUL3, DDX56, TASOR2, NPLOC4, SIGLEC1

Further genes annotated to more specific terms (7):
- PTPRS (protein tyrosine phosphatase receptor type S)
- YY1 (YY1 transcription factor)
- PPM1B (protein phosphatase, Mg2+/Mn2+ dependent 1B)
- PYCARD (PYD and CARD domain containing)
- REL (REL proto-oncogene, NF-kB subunit)
- CACTIN (cactin, spliceosome C complex subunit)
- F6R8Z4

Identifier: GO:0032480
Synonyms: down regulation of type I interferon production; down-regulation of type I interferon production; downregulation of type I interferon production; negative regulation of type I IFN production
Parent terms: is a negative regulation of cytokine production; is a regulation of type I interferon production
Regulates: negatively regulates type I interferon production
Child terms with annotated genes: negative regulation of interferon-alpha production (1); negative regulation of interferon-beta production (7)
